# transposable element transposition: absent

Organism: Saccharomyces cerevisiae S288C
Source: Saccharomyces Genome Database phenotype annotations

Integration of a transposable element  into new positions in the genome.

Genes whose perturbation gives this phenotype (1):
- SPT4 (transcription elongation factor SPT4): null, classical genetics PMID:8483459
